Disease: postaxial acrofacial dysostosis
Species: Danio rerio
Database: Alliance of Genome Resources disease annotations
Description: A syndrome characterized by severe micrognathia, cleft lip and/or palate, hypoplasia or aplasia of the postaxial elements of the limbs, coloboma of the eyelids, cup-shaped ears, and supernumerary nipples that has material basis in homozygous or compound heterozygous mutation in DHODH on 16q22.2.
Identifier: DOID:0111259
Synonyms: acrofacial dysostosis, Genee-Wiedmann type; DHODH-RELATED CONDITION; Genee-Wiedemann acrofacial dysostosis; Genee-Wiedemann syndrome; mandibulfacial dysostosis with postaxial limb anomalies; Miller syndrome
Parent terms: is a autosomal recessive disease; is a syndrome; is a Micrognathism; is a Congenital Limb Deformities; is a Multiple Abnormalities; is a Mandibulofacial Dysostosis
Evidence codes: IEA electronic annotation

Associated genes (1):
- dhodh (dihydroorotate dehydrogenase): implicated via orthology, IEA based on DHODH (Hsa)
